Organism: Homo sapiens
Source: Rat Genome Database disease ontology annotations
Evidence codes: IAGP association of genotype and phenotype

Genes annotated directly (1):
- IGF2 (insulin like growth factor 2): IAGP from OMIM

Disease: Silver-Russell Syndrome 3
Identifier: DOID:9002163
Synonyms: GRDF; severe growth restriction with distinctive facies; SRS3
Parent terms: is a Silver-Russell syndrome; is a Facies; is a Fetal Growth Retardation; is a Growth Disorders
